TWIST2 (twist family bHLH transcription factor 2)
Homo sapiens, ChEA3 tissue library, colon

Content: genes co-expressed with the factor in samples of this tissue

Co-expressed genes (300):
CLMP, MICU3, LPAR1, DDR2, MN1, ZEB1, CACNA2D1, PCDHGA7, FGF2, THBS2, AKT3, PRKD1, FAP, LHFPL6, SLIT2, PARVA, ADGRL2, LAMC1, PKD2, FBN1, DLC1, TSPYL5, FSTL1, PLCL1, PDGFRA,
PRRX1, SVEP1, MMP2, SGCB, MRAS, PAPPA, PCDHGB3, MAP1A, B3GNT9, TMTC1, COPZ2, SAMD4A, PDE1C, ADAMTS12, DZIP1, RBPMS, SULF1, NCAM2, ADAMTS2, SNAI2, ANTXR1, PTGIS, ADAM12, SPOCK1, CHRM2,
GLT8D2, PLPP7, MAP1B, RBM24, CDH11, HMCN1, KIRREL1, FERMT2, ARID5B, ALPK2, SPART, FIBIN, CLIP4, NFIX, HSPB2, DGKI, PALM2AKAP2, GAS1, HEG1, OXTR, TRPC1, IRAG1, SCUBE3, COL12A1, RASSF8,
GPR176, STON1, BNC2, BACE1, PEG3, CYP1B1, PALLD, TEAD1, SYDE1, DOK5, SHISAL1, KCNK2, CAP2, COL21A1, LAMA2, TPM1, NTM, CCDC80, ZHX3, MFAP5, MASP1, DCN, ALDH1L2, HHIPL1, EPHA5,
ANTXR2, VGLL3, VEGFC, RP11-686D22.7, CALU, GREM1, HTRA1, ACTC1, MDFIC, GLI2, RBMS1, ITGBL1, ATP2B4, ANGPTL2, NFATC4, MEOX2, FBLN5, CLIP3, LIPI, KIAA1755, ZCCHC24, CDK14, SYNC, COL6A1, ACVR1,
ISLR, FRMD6, COL5A2, CALD1, PDZRN3, PRG4, CDH2, LOX, PTPRM, RP11-81B10.2, COL6A3, NEXN, COL1A2, WI2-1896O14.1, CLIC4, MXRA8, MSRB3, MXRA7, RAB23, TPM2, FAT4, ZNF354C, PCDHGB9P, COL5A1, INHBA,
VCAN, DZIP1L, JCAD, PTGER3, POPDC1, PCDHGC5, EVC2, TNC, MYOCD, SHC3, BMERB1, FAM110B, PBX3, DIXDC1, CRTAP, KATNAL1, AGTR1, LTBP2, ACTA2, UCHL1, UBE2CP3, PRKG1, SPARC, IGFBP7, NPR2,
GLIS3, RPS20P20, ECM2, ADAMTS1, MPDZ, NDN, ASB5, MEIS1, FAM13B, CFL2, NEK7, CALHM5, TWSG1, COL6A2, CD248, HS3ST3A1, RECK, MOXD1, CNRIP1, NR3C1, C1orf198, ZBTB47, TIMP2, FRMPD4, PDCD1LG2,
GUCY1B1, JAM3, STX2, ARHGAP6, EBF3, RUSC2, HIF1A, ARSB, ELL2, KLF7, DYNC2H1, TNS1, BICC1, NID2, KCND2, CSGALNACT2, TGFBR3, SGCE, NLGN1, KANK2, XXBAC-B562F10.12, PTX3, EFEMP2, TRBV26OR9-2, PDLIM4,
STARD13, TSHZ3, CACNA1C, ARHGAP10, PEA15, ITGA1, TRAM2, NAV1, EHD3, LRFN5, SLC8A1, ITPR1, EBF2, C8orf48, LAYN, SH3RF3, LRCH2, PLPPR4, TMEM47, MRGPRF, MTND4LP9, HAS2, PDGFRB, DCLK2, CMKLR2,
PCDHGB5, RP11-467I20.4, RP11-309L24.6, B3GNTL1P1, SETBP1, MAMDC2, SLC2A3P2, GMNC, PRPH2, FGFR1, ACAN, DPYSL3, ANGPT1, ZBTB4, FHIP2A, PCOLCE, EID1, ROR1, RPS12P5, PXDC1, TMEM200B, ZFHX4, CDC42EP3, GPX8, KCNMA1,
SLIT3, RERG, WNT5A, FN1, GPR68, FBXO30, WWTR1, CHN1, AEBP1, AOX1, RNF150, RHOQ, PCDHGA11, TGFB1I1, IGFBP5, FAM180A, CERCAM, SVIL, RAP1BP1, MGP, LTBP1, GABRA5, PSG5, RP11-114M1.3, AC004945.1
